# aranidipine

Organism: Homo sapiens
Source: DSigDB
Evidence: PubChem bioassay activity

Targets (5):
- AHR (aryl hydrocarbon receptor): Potency 8.4127 uM
- NR3C1 (nuclear receptor subfamily 3 group C member 1): Potency 21.3138 uM
- CYP19A1 (cytochrome P450 family 19 subfamily A member 1): Potency 26.6032 uM
- AR (androgen receptor): Potency 23.7101 uM
- TDP1 (tyrosyl-DNA phosphodiesterase 1): Potency 11.8856 uM; Potency 18.8375 uM
